MLXIP (MLX interacting protein) (part 2 of 5)
Homo sapiens, GTRD 20.06

Method: at least one ChIP-seq meta-cluster of the factor in the promoter, -1000 to +100 bp from the transcription start site

Bound genes, continued:
SH3RF2, RMND1, ENSG00000253395, AL355073.1, GYPC, AFG3L2, ZNF749, AGO1, PANK4, MRPL52, RBFOX1, ALDH3A2, PHOSPHO1, ASB7, LMCD1, DNM3, LINC00665, TBX18, CDK15, TUFM, LMOD3, TMEM219, DEPDC1, PUS3, ERAL1,
TIMM8A, PSME3, LEMD2, ENSG00000224092, DZIP3, ATP1A1, PLSCR1, TMX1, WDR41, FBXO28, ZBTB34, MRPL35, ENSG00000220412, SLC2A3, ATP9B, BCLAF1, ING2, TGFBR3, SLC38A1, ZNF704, MGME1, ENSG00000237797, WDR77, RPS6KA4, SRPRA,
LINC01270, P2RY6, CFL1, NOMO1, RPL23AP79, NUDT2, AC145207.7, TTC7A, RBM45, UBFD1, NCK1, ODC1, NYAP1, ENHO, PSMC6, BOLA3-DT, INHBA, ADAM11, RPL36A-HNRNPH2, ZFAND5, MARK3, DUSP3, ENSG00000251161, AC093512.1, ETS1,
USP32, DNAJC11, HDLBP, SYTL1, STAT2, EFCAB12, SIPA1L1, ZMYM3, THOC6, POLR3C, ENSG00000215878, MRPL37, EHD1, COQ10A, CLK4, GPR137, CCDC91, ENSG00000282827, RELCH, AL354919.1, ENSG00000266904, AC002310.2, STK16, CBFB, NAALADL2,
ASTN2, CWC25, ZSCAN5A-AS1, MOB3A, MBTPS2, UTS2B, PKD1L2, RNU6-2, ZNF213, ENSG00000224358, LONRF1, AL023803.3, ENSG00000198948, GMEB2, CEBPZOS, CHM, ZNF517, FAM110A, IFT38, BCAP29, ENSG00000279879, MIR4529, TIMM23, PPP6R1, COPB1,
YPEL1, TMEM170B, MRPS7, AARS2, LGMN, NOL11, THAP8, SEMA7A, MANF, BBS1, ENSG00000274922, ENSG00000228393, TACC3, CDH11, LINC01679, SLC44A2, THOC1, PSMD7, ENSG00000283635, ASAP3, RSRC1, CCDC186, AD000671.3, MAMLD1, HSD52,
HNRNPM, DACT3-AS1, RNF170, PDE4D, MLLT3, SEC61A2, JARID2, GDF11, KIAA2013, COLQ, EXOC4, TMA16, BTN2A3P, AC114803.1, BNIP1, LOC124900268, PIP5KL1, CUTC, ENSG00000278998, AC005703.1, ATG13, TACR1, PHAX, PNRC1-DT, RRM2B,
GEMIN2, KPNA4, MIR3160-2, AL139124.1, GPAA1, PRPF39-DT, TRAPPC4, PIMREG, CDIPTOSP, ZNF79, IRGQ, TGILR, RAB26, SLC35D2, SNHG28, ENSG00000224043, ZSCAN10, PPA1, AC004869.2, HDAC11-AS1, AC013762.1, MFSD11, CAPN1-AS1, LONP1, AL034548.1,
MYOM3, IQCN, CFAP70, BSCL2, NCOA5, NPC2, C21orf58, MZF1, TMEM198B, LINC03014, NUDT22, FCRLB, CLMP, ADD3, CACNB2, CLASP2, ATP6V0B, GIPC2, SDHD, XRCC2, SLC7A5, INTS9, FAM13A, ZNRF1, LINC00160,
ZNF276-AS1, DIPK1A, POC1A, MED24, NFYB, GSTK1, REV3L, MMP28, TIMM8B, INAFM1, ELL2, PDAP1, MCPH1, AFAP1, SEC14L5, AC090607.5, GDE1, SFXN3, GNPDA2, BTK, CYBRD1, ENSG00000267059, KCNIP3, ZFP62, AC010761.5,
SETD2, GTF3C4, MCFD2, TUBA4A, SREK1IP1, DAPK2, ELP3, MIR5708, SLC60A2, SRGAP3, SNRNP200, TAX1BP3, POFUT4, CBR1, CHST3, ZNF7, MIR5091, ACOX2, AL645608.1, DSTN, PPM1F, TMEM41B, GPCPD1, STUM, ZNF3,
MDP1, ENSG00000254638, DCAF1, ZNF581, ZNF219, ZNF510, GLIS3, KASH5, ARL6IP6, CHRNB1, MMP17, PPWD1, QNG1, TG, NCKIPSD, MIR4710, ENSG00000263963, STAT1, KIF11, LOC105371430, PWP1, PPP1R15B, GREB1L-DT, GLMP, RNU6-554P,
RNU6-884P, PSMA2P3, RSU1, CCDC18, EBNA1BP2, AC090948.2, AC134772.1, TATDN1, RN7SKP241, ENSG00000230185, MPV17L2, TMEM167A, STOX1, KIAA0513, AC116025.2, AC069213.1, PPIP5K2, NAPG, NLK, RRAGC-DT, SNAPC4, BCL7A, CYP39A1, GPC1, PKIA,
RCAN2, ACTN1-DT, TPPP3, TMEM260, SND1, PPP1R42, SF3B5, RBSN, AC005759.1, THOC2, CTSS, ENSG00000235497, ZNF575, FRMD6, ARMC1, EMD, GOLGA4, ENSG00000263370, LZTS1, POLE4, EML2, PRPSAP2, TMEM164, AC091979.1, SYT1,
IDH2, DLX1, CTIF, RTL3, LINC00635, VCF1, ENSG00000271361, PRRC2C, AQP11, ACER3, STIMATE-MUSTN1, MIR133A1HG, LRFN4, DOCK4, ENSG00000273512, LOC101927661, GLUD1P2, FBXO41, ENTPD5, ARRDC3-AS1, PTGES, GPS1, ENSG00000271853, TMEM37, ENSG00000279361,
SCG5, TBC1D20, RN7SL371P, MIR4521, SYNE3-AS1, BAIAP2-DT, STOX2, GM2A, ENSG00000258773, MORN5, NAA38, NCAPG, ENSG00000233396, PABPC1, SRSF4, KRTAP1-1, CSTB, GUSBP11, PANK2, TMEM106B, ELN-AS1, DSE, MIR3181, ENSG00000267325, PLPBP,
MIR4795, FAU, ENSG00000270982, EBAG9, MYDGF, YIPF3, PLCB2, MAGOHB, ENSG00000230604, CTSA, ENSG00000245322, HSPA6, PIGG, ZNF559, GNL3L, VAPB, SLC39A4, SUGCT, ENSG00000261575, ADAM9, RBM14-RBM4, MTHFD2L, LINC01152, ENSG00000177337, AC004771.3,
POLG, PORCN, CNGA4, MIR6870, SMAD9, ENSG00000283549, ALDH5A1, EEF1E1, TM9SF2, PSMA1, ENSG00000271741, ZNF285, SLC16A13, ALDH18A1, SLC22A23, AC106037.3, FRAT1, ZNF555, LINC00607, DIDO1, ENSG00000236269, TTPA, LOC105370185, HTRA3, ZSCAN16,
PRADC1, CLSTN3, MCOLN1, KIF15, ZNF646, RGL2, NUCB1, HROB, ARG2, ENSG00000258999, LINC01121, ASAP1, ENSG00000273537, LINC02537, PPP1R3C, MED31, ATR, UNC50, LINC02593, CCDC146, UGDH, HNMT, STX16, LOC112268136, ANKRD36B,
PCNA, SMIM30, DHRS4L1, TP53BP1, WAPL-DT, NECTIN3, TMEM178A, UBASH3B, LOC124904917, CBX7, ZNF320, LONP2, MEF2C-AS1, IL17B, CPE, SF3B1, LINC02274, PHETA2, HCG18, ENSG00000213234, TMEM86A, ZFP69, AL121906.1, SEC23IP, LOC100996660,
CYB561D2, ENSG00000272693, AFG3L1P, SCAF1, EEF1A1P23, POLR2J3-UPK3BL2, EVA1C, ENSG00000255198, ITPR1-DT, DHX32, CREBBP, EXOSC4, AC015813.1, IFT25, PROB1, ZMYND10, HOMER3, ACTB, SCMH1-DT, AKT1S1, POGZ, OSBPL11, NAP1L4, JADE2, RNF4,
CNIH3, C5orf24, UHRF2, WDR12, S100A5, CCDC90B, TAOK2, ELF1, GFI1B, TOR1A, PDIA3, TNFRSF1B, TDRD9, SH3BP1, VARS2, ENSG00000248101, PTGES3L-AARSD1, ENSG00000280537, LOC105370024, ENSG00000272692, LINC01823, SDK1, WASL, LCMT1, ENSG00000235513,
LINC01962, HLCS, AC068987.2, ENSG00000270562, FGFR1, TRMT112, NUDT4, ENSG00000263884, MYL6, SPTLC2, ZNF587B, POU6F1, FBXO25, HINT1, ATP2C1, TM2D3, C1GALT1, TMEM106A, SUCO, MLH3, SNORD46, PLBD1-AS1, OXLD1, CMTR2, PCNX1,
ENSG00000228236, KMO, CSDE1, GTF3C3, NODAL, EHMT1, ZCWPW1, AOPEP, MAPK7, AC135050.5, GRK4, LSG1, BNC2-AS1, MYBPHL, ENSG00000272273, CNST, SDHAP1, LOC107986494, ENSG00000225173, KCTD20, SRRM3, ENSG00000270069, NR2F1, APBB2, LACTB2-AS1,
MAN1B1, TRIM39, UBXN4, FAM168A, RPS12, TSPO, GFOD1, SLCO4C1, COMMD3, P3H1, UBE2D4, ARL2-SNX15, ENSG00000220804, WAC, DDIT4, SPEN, AAMP, CAPZB, SYNE2, DCTD, NAV2-AS3, FBXO3, ENSG00000280394, DDHD1, ZNF570,
TAS1R1, AC117383.1, RMND5A, KCTD5, ENSG00000214832, AC024267.6, ANGEL2, TRIM72, CCP110, PARP12, ZNF799, CDKN2C, RPS15A, ENSG00000266865, LGALS3BP, ARPC1A, CACNA2D1, NDUFA12, RBM19, CMIP, NBPF3, ITGB1, CETN3, EFEMP1, FAM86B1,
ZNF84, CTSL, APH1A, ST3GAL5, C14orf119, THYN1, GXYLT2, EPO, FOXJ2, NUP93, ARHGEF38, ENSG00000233858, SCN5A, PNCK, PARN, SUSD4, GTF2E1, SH3RF1, ENSG00000214826, DYNC2H1, BBS10, VPS13D, RUMY2, PTMA, GDI2,
SLC16A5, ASTE1, CCDC171, PABIR1, SAMD11, PARG, IDH1-AS1, LINC02547, ZNF551, SUPT5H, MT1A, GCC1, MAP1A, PSMB3, CDCA4, AL157888.1, ENSG00000273154, MIDEAS, ENSG00000267261, ENSG00000259521, DDX56, ACYP2, SYNM, AC005008.2, MIOS,
AC127496.4, GTSF1L, ODR4, LINC00454, VANGL1, AC084398.2, BLMH, PODXL, ULBP1, MIR548AW, BRD4, KLHL18, RFX2, ENSG00000280916, RNU6-1231P, ANKRD42, CEBPZ, POFUT1, NUDT16-DT, GTSE1, ACTR5, AP4B1, TCF3, PFKFB3-AS1, RCL1,
EIF4EBP2, LINC02901, API5, ISG20, FOXS1, HOXC5, AC022509.4, DROSHA, CLK1, IFTAP, SNED1, ZNF430, COL7A1, TNS1, SRSF2, SERTAD3, PRPF39, OTULIN, ENSG00000225511, ADAMTS3, DCAF4, MED11, ENSG00000267280, ATP5MK, POLR1C,
SEPTIN5, MIR3681HG, PPRC1, MTND3P13, ENSG00000260927, C12orf43, CNOT6, ENSG00000254483, SLC49A4, L3MBTL3, DHX40, ENSG00000262322, ICE2, MED27, TTC5, HK2-DT, APBB3, CHAF1A, MIGA2, RHEBL1, SLC35C1, AC134349.1, DENND4B, PHLDA1, MXD1,
AC073389.1, NEK10, PXN, TAFA2, DPYSL2, ENSG00000241907, EZH1, STAG2, LOC105373974, PMS2P3, S1PR2, PDGFB, CKLF-CMTM1, DPY19L2P3, SIGLEC1, LMBRD1, ZNF786, JCAD, PCOTH, SARNP, SREBF2, SMG9, GTPBP2, RSBN1, TEAD4,
NOL7, PSMD13, AXIN2, MRPS18C, XPO7, EPG5, BTG2, LMNA, ZNF43, ARHGAP23, KIF7, ZNF761, MBLAC2, NDST2, TSC1, MAGT1, ENSG00000220871, ZNF830, RNA5SP283, PIGL, NRIP3-DT, EIF2B3, CDKN2AIP, ENSG00000229989, MAML1,
MGAT3, LSM14A, TRIM69, BCL10, ZNF426-DT, UGDH-AS1, ENSG00000254481, MSC, ERI3, MAPK8IP3, TSPAN2, AL158817.1, CUL9, ZNF528-AS1, TPP1, NUP88, ITGA4, FBXW9, SEH1L, HMGCS1, EFNB3, UROD, PDLIM3, ENSG00000272721, TPCN1,
PXDN, HTT-AS, ENSG00000244036, SSH2, BLOC1S4, PRR14, MRPL9, NCOA1, CLN8, SNORA26, POC1B-GALNT4, ARID5A, RSPH14, SPNS1, COX15, SAFB2, CBX5, APOBEC3B, AC142472.1, GNG11, SAXO6, AKR1D1, CRKL, PABPN1, SVOP,
PML, ZFAS1, AC009686.1, PERP, GASK1B-AS1, ERCC1, COX6A1, DNAJB4, EIF3L, ACOX3, SLC60A2-DT, SIRT5, LINC00957, IFT57, ZNF892, ENSG00000255507, ANP32E, USP54, TTC9-DT, NAA15, AL445685.1, CAMTA1, SNHG19, C9orf163, ATXN2,
FYRD1, SRPX, GEM, GEMIN4, UCHL1, ENSG00000273004, LINC01116, NAV2, BDKRB2, FAM187A, NSMAF, PLOD2, PTGES2-DT, DDAH2, ENSG00000264300, KIAA0753, USP24, CRELD2, DYNC1H1, ANKRD52, NEK7, CHFR, UGGT2, STX5, LARS2,
LINC02724, ZNF322, ZDHHC1, ACAP2, USP20, RPS11, HOXC9, NFIB-AS1, SFXN2, COPS9, PPIE, WDR6, LINC02761, AC021016.3, CCDC137, ENSG00000279069, ZNF726, TLCD3B, CEP126, ENSG00000256594, GFER, CPEB2, CDKN1A, ST7-AS1, RIBC1,
ANLN, FBXL15, LOC105371956, HAUS8, NGEF, ENSG00000268107, SCARNA3, ENSG00000249572, LINC01635, KIF6, C16orf95, NSMCE4A, ZNF672, TIPRL, SF3B4, GRIPAP1, TUBB4B, HM13-AS1, AC100835.1, HSPA4L, DPYD, ENSG00000262587, ZSCAN18, ZNF668, MDH2,
UBE4B, GTF3C1, DHX37, ZNF418, LMAN1, ENSG00000260828, TMEM138, AL358933.1, SLC1A5, KCNG1, LOC105373953, FAM228B, PPP1R3F, RNF185, RBAK, LRRC2, LOC105372480, GLCE, GEMIN5, ENSG00000225138, TUBA1B, CSTF3-DT, PCGF3, PRDM8, ABR,
RHOT2, MTERF3, AL158151.3, PLA2G4C, AC026401.2, RUNDC3B, DNAI1, AL138831.1, URM1, SECISBP2L, LYRM2, ASPHD1, THAP9-AS1, CFAP418, AL355297.2, PRUNE2, GOLGA5, TXNRD1, DUT, SLC25A11, VPS13C, ACACA, BEST2, MYH3, ENSG00000267287,
UBE2C, SORBS2, RPS20P20, DUSP2, ZNF565, RB1CC1, KALRN, EXPH5, STMP1, PDZPH1P, BAK1, ENSG00000278999, PODNL1, CORO1A, GNPDA1, ZNF195, FBXW7, CENPU, CAV1, ERAP1, NOL12, TARS2, RTL5, MARCHF8, KRI1,
INO80E, IPO4, ATIC, INTS6, H2BC21, TBC1D1, RAB33B-AS1, EIF2B4, ERCC6L, PAQR3, MPV17, ACVR1B, H2BC10, ZNF721, HSPA9, KCTD13, ZNF14, AL592164.1, ENSG00000274760, SLC31A2, DORIP1, SPRY4, EMC2, EIF3E, TMEM256,
APEX2, SNORA80D, LONRF3, SLC9B1, MEFV, TRIM33, ZCCHC2, AL583722.2, PLEKHM1P1, ENSG00000232117, ZSWIM7, GID8, GNL1, AMFR, MMD, AKNAD1, SHMT2, FAM91A1, ZNF548, BCAN-AS2, DNLZ, SEPTIN7P2, ZNF474, ENSG00000259595, MIF4GD,
TAF9B, ENSG00000229715, EXOSC2, ENSG00000259288, HS6ST1, TRAPPC2, CTXND2, ENSG00000226856, ACTR10, ACTR3B, DPEP1, RNF212, ENSG00000241990, HMBOX1, RFC2, LIMS1-AS1, FIRRM, AGFG1, CCDC25, IP6K2, SH3KBP1, SNORA13, SCLT1, CCDC71L, ATP10A,
ZNF35, CORO1B, GVQW3, SUGT1P4-STRA6LP, ENSG00000131885, FBXL3, TMTC4, MRC2, SNORA78, GTF3C6, FAM110B, CABIN1, PDRG1, ILRUN-AS1, CARS2, RPSAP52, AC131235.3, RPS23, RNASEH2A, ENSG00000221990, SLC30A5, ADAP1, NNMT, CCDC51, ATF7,
VCP, ENSG00000231856, ADSL, EDA, UQCC4, MIR26A1, NPRL2, SRF, BRSK2, LSM7, ENSG00000225914, ENSG00000236307, ZC3H10, ENSG00000258425, IL17D, BRI3BP, PLAC8, NWD1, C2orf68, CMC4, RNF123, GRIFIN, NMI, EMC1-AS1, SLC25A13,
ATXN2L, UTP3, SQSTM1, CDK17, N4BP1, DAPK3, GAB3, ENSG00000258539, GNAI2, FRG1-DT, ENSG00000274259, ATOSB, ENSG00000277782, DAP, POLK, DCUN1D5, NT5C3A, SOCS5, PHF8, AP005482.2, MTRF1, EML1, ENSG00000256950, TMSB4X, PTPN9,
RNF34, UTP18, DNM2, CEP20, HEATR1, DKK3, TRIM44, MCUB, ENSG00000275515, ENSG00000213997, LINC02068, LIPT2, OTUD6B, PARP4, PER2, SLC71A1, NAIF1, PNO1, TANC1, DHPS, METTL6, ENSG00000277427, WDR38, RNU6-826P, SSC5D,
CDK9, TMCC1, PIGX, EIF3K, WASHC2A, CENPS-CORT, ENSG00000177822, SS18L1, CDK10, TRANK1, PELP1-DT, IGF2BP3, PRMT1, SRSF5, ZBTB25, SMAD1, KYAT1, TARDBP, BBOX1, EIF4B, TNFAIP8, ENSG00000248925, FOXL1, STXBP5-AS1, NOL3,
PCNX2, SMARCD1, ENSG00000260000, RBM5, RPL21, ANKH, SON, SYT12, VDAC3, ENSG00000259300, RAB5B, RNVU1-19, RNASE4, ATP5MC2, INTS14, SIAE, ENSG00000234811, FUZ, B9D2, RNPEP, ENSG00000230647, P4HA3, BICD2, LDLRAP1, ZBTB17,
ZHX1, AC020922.4, RNU6-560P, GAS2L3, ENSG00000267751, COPS3, YY1, ITGA5, AC245140.2, RNA5SP242, SMIM5, NPM3, LINC02846, FDXACB1, FOLR1, UNC13B, STX10, NOP10, RAB33B, CEP55, PDIK1L, DLGAP4-AS1, CD99, PLEKHA8, TRIM16L,
HNRNPA2B1, AP000350.5, MFAP2, ENSG00000237864, ENSG00000257052, PCYT2, CAVIN3, TRAF3IP2, RNU5F-4P, GFPT2, OXTR, P2RY2, METTL15, ZBTB26, PPM1B, ENSG00000219993, C1QTNF1, MTMR14, AL139420.2, ENSG00000267737, MIR4479, FAM53A, EIF4EBP3, CLINT1, SAMD3,
LOC100505942, PLXDC2, FCHO2, AC022154.1, KICS2, USP12, FHIP1B, GTF3C2, PLEKHH3, ADAMTS17, PVR, SELENOH, TAF8, PRKX, ENSG00000254054, NAA80, LINC01944, EPHX2, ALOXE3, LRRC37A5P, ZNF70, LRRC34, C8orf33, REL-DT, RPL5,
ABHD17A, POLR3D, TXNDC15, AL672277.1, ERGIC1, ZNF579, CNEP1R1, MIR3928, LRRC57, AMN1-AS1, UBOX5, AC100778.3, RNU6-742P, EVA1A, APLF, LEKR1, LRRC2-AS1, REEP4, MTCH1, RFC3, DLX2, LOC124900270, MIR4773-1, PSMB7, RAPGEF3,
PPIG, MIR206, RNASEK-C17orf49, GEMIN6, RTN4, MRPS12, TOR1AIP1, ENSG00000273331, NCBP2, ZIC4, RHEB, ENSG00000230500, MTSS1, EMG1-1, NRL, MIR155HG, AL353771.1, DYRK4, IFT80, CCNT1, WNT5B, BICD1-AS1, PSMC2, PER1, MLF1,
EIF3I, ZNF233, OSBP2, SGO2, SMDT1, LOC124900339, NEURL1, ENSG00000254860, ENDOD1, AP000355.1, C10orf55, U2AF2, AMZ2P1, OSGIN2, E2F4, COXFA4L3, PLK3, SURF1, PPFIA4, RPAP3, ENSG00000004866, SAT1-DT, ALKBH7, GPAM, ZNF461,
WDR17, CXXC5, C1QTNF2, HADHB, GHET1, AC127522.1, ENSG00000250622, COL1A2, DDX54, ENSG00000238166, ATXN2-AS, TSC22D4, NUDT13, TZMP1, ANP32B, CDH13, MFAP3, HIRIP3, E2F3, AC138466.1, ENSG00000278041, CKS2, NKAIN1, PRAF2, ENSG00000261886,
ST13P4, LINC02884, UPF3A, DENND6A-DT, TRIOBP, GBP1, FKBP8, RRP9, NAT9, SPAG7, SLC25A40, LRP5L, CEP76, RGS16, DCAF5, PTPN14, AP002478.2, CILK1, COPS2, SNORD104, ENSG00000278382, PSMA6, IGFBP4, ENSG00000282836, MINDY2,
HOXA6, PIK3CA-DT, ZNF408, AGTRAP, CFAP119, ENSG00000248092, SMIM14, LAT2, AC017104.3, TEAD3, PXMP2, MC1R, AIRE, NDUFAF6, RILPL2, TMCO6, SETD9, WDR76, DNAAF19, CPB2-AS1, UBALD2, BMAL1, ENSG00000215067, THEM6, LINS1,
CHCHD6, ATP13A4, PLPP4, WDR27, ERCC6L2-AS1, BGLAP, ENSG00000278004, HK1, MEF2A, RAB6A, ZNF503-AS1, CEP70, MTA2, PSPH, PITPNM3, RAD52, ZSWIM4, TXNL4A, RPL23, TRMT13, ERMARD, HMOX1, C8orf88, NCOR1, LINC02192,
NOXO1, ECD, CEP170B, CEP295, ZNF814, NXT1, C19orf12, LRRC15, BCORL1, AC090527.3, GALNT7-DT, PNPLA6, TMCC1-DT, HS2ST1, TMEM214, PTPN22, NEIL2, PRR4, KIF17, LSS, MIR4300HG, VPS37A, EIF4ENIF1, ARHGEF37, RDH13,
CASZ1, ECI1, AC007663.3, ALG12, ENSG00000255270, STKLD1, ENSG00000258311, ENSG00000246250, TACC1, ABHD10, SPRTN, TUT4, TMEM8B, PSAP, ZMYND19, LINC02130, WDR4, TMEM67, PSMB5, PRKD2, NQO1, PYGO2, CCDC77, AC027644.3, CCNO-DT,
XIRP1, PANK1, TMT1A, CBR3, ENSG00000274481, BCL6B, CD68, AC009262.1, HMGN1, RPN1, TMEM184A, PTPN4, VPS18, ENKUR, EID1, SEPTIN9, ENSG00000256155, TAGLN, COPS5, ST7L, FKBP10, RN7SL3, UBL7, ENSG00000281969, CEP41,
ASB2, CCNF, DNAJB9, AP001267.4, FAM220A, MDH1B, DDX42, RNU4-60P, NMNAT2, LIG1, AL161937.1, ANKFY1, LTBP4, ENO1-AS1, ENSG00000250432, PNN, LOC101929408, LAMTOR5, FAM86DP, ENSG00000231802, MRPL30, SCNN1A, AP3S1, TNK2, CEACAM16-AS1,
ENSG00000267173, NF2, ENSG00000245910, FAM131A, VRK2, ENSG00000279282, ATMIN, AC008738.1, NKAIN4, HNRNPH1, TGFBR2, CCDC167, TIMM44, RIGI, ISOC2, HIKESHI, MMADHC, CPPED1, AC090617.3, ZBTB41, ALG3, LDHD, ESCO2, APRT, NDUFAF5,
NOTUM, GLYCTK, AC084125.1, LOC105377366, ENSG00000235501, RRP7A, NAMPT-AS1, RNU5E-9P, ENSG00000248993, ZSCAN23, AC007249.1, RPS2, RPL13P5, ADAMTS7P4, ZNF276, NXPE3, FGF1, CXXC1, NDC80, CRYM, PTPRG, ABI3BP, ADD3-AS1, EIF3J, ZNF350,
DNAJC25, SKIC3, TMEM186, GPD1, LOC101927702, SCG2, FAM89B, CEP112, MFRP, DMXL2, FSTL3, VCPKMT, SAP30BP-AS1, C2CD2L, LINC01914, ALDH3B1, LOC101930276, CIMIP2B, AC011595.2, OTUD1, ARFGAP2, COL6A3, NEURL2, UNC119, ZNF132,
ABT1, TMEM217, ESPN, AC025262.1, WIZ, RBM39, LRRC8D, TWNK, ELOVL4, PEX1, NFAT5, ENSG00000267416, GPR176, ENSG00000228043, SCARA3, AC245014.3, DRAP1, HECTD4, ARL2BPP10, WASF2, AC022034.4, ARB2A, CDC25C, GRWD1, TNKS2,
MAP4K3, ENSG00000259687, NUFIP2, TTC23, ADGRL1-AS1, ERI2, AL023806.1, AC007953.1, ATG16L2, DLG1-AS1, PIK3CA, POLH, BORCS5, EIF3F, ZBTB43, EPHA7, CHAMP1, BHLHE40-AS1, WDR47, GHITM, ARHGEF10, ENSG00000255966, RANBP2, PHF20L1, TAPT1-AS1,
CSNK1G3, PDLIM7, ERF, ENSG00000275693, LOC124901990, LINC03235, NMRK1, LOC112268198, NICN1, AC231533.1, IFT122, PCNX4, ENSG00000256966, MIR548AL, HSD11B1L, LMAN2, ENSG00000225880, RPL10A, INTS11, MAP4K5, LINC00662, PIK3R3, MAFK, UCK1, NUP54,
AC015849.2, POLR1H, BLTP3B-DT, ENSG00000267282, ENSG00000223774, RGS2, RNU6-564P, GOLGB1, ACIN1, ZFP2, PPP1R13L, ENSG00000063587, MIR301B, TMSB15A, U2SURP, ENSG00000270477, CREB1, CD99P1, ZDHHC3, POLI, SLC61A1, SF3B2, PRMT9, FGF5, NEK4,
ENSG00000259160, SENP6, AL357033.3, LINC03009, SLC12A8, EPB41L4B, TSHZ3, AC006482.1, MIGA1, AKIRIN1, KLHL29, FTO, POLR2C, SLC52A2, FKBP5, SPMIP4, SLAIN2, FAIM2, MIR194-2HG, ENSG00000272162, MCPH1-DT, TCEAL8, TINF2, ENSG00000272822, ENSG00000271002,
ENSG00000273249, AC005224.1, DCDC1, VMAC, ARMH1, TSPAN1, ENSG00000255136, NSDHL, HINFP, RASD2, ENSG00000188185, MHENCR, AC138932.5, ENSG00000277828, ENSG00000279259, DAGLA, TMEM14B, ENSG00000248552, RAB11FIP5, C3, CDC42SE2, ENSG00000262995, SLC2A8, TCTA, ZNF428,
SPICE1, ENSG00000260123, AC019211.1, CHCHD3, ENSG00000270993, ENKD1, CFAP91, FLNC, DNAJC27, CDC42P1, TCF25, SOS1, RNA5SP144, ARHGEF17-AS1, SSPN-AS1, AGPS, BAG1, THEM4, SPINK13, RUSF1-DT, C17orf100, HCST, CORO7-PAM16, PLCXD2, NUTF2P6,
DNAJB11, YTHDF1, MRNIP-DT, RBM42, SWI5, SYDE1, MTHFD1L, TRMT6, TIAL1, ENSG00000218996, RMP24, NR1D2, HCFC1, PASK, PGAP6, SLIRP, PAPSS1, AC005523.1, ATXN7L3, UBE2Q2P1, ENSG00000230695, AC026726.1, PAXIP1-DT, LOC124904154, PNMA8A,
LOC102723324, ENSG00000259953, RNU6-681P, TAF5, WWP2, SLC35D4, SOX9-AS1, MLLT6, IDH1, CAVIN4, ZFP69B, OXA1L-DT, TMEM134, CLCN6, ENSG00000213987, ZNF205, IQCB1, CDKN2B-AS1, ENSG00000224260, NT5M, ZNF573, UBE3C, HSF1, FLOT2, ENSG00000279862,
AKAP17A, LNX1, ETV3, GUK1, SERPINB8, USP9X, ENSG00000167807, VPS33B-DT, SLC39A14, MTOR, FBXO42, BRSK1, EIF3J-DT, AC007993.2, DNAAF4-CCPG1, EDEM2, FSCN2, EXD1, NT5C2, ENSG00000251015, AGK-DT, EED, AHCY, LOC127814295, USF3,
LINC01943, AHI1-DT, AIFM2, PPT2-EGFL8, AC010198.1, ENSG00000253445, SUMO2, ENSG00000150526, GPR108, MIR3619, HOXC6, SNX25, BUB1, ECE1, RAB14, TRIM32, SEMA3E, TEX12, ZC3H7A, CRELD1, VKORC1, MAST1, THNSL1, FAM86FP, BNIP2,
SARAF, PIAS4, RNA5SP44, ZNF175, ENSG00000261071, EDC4, FAM53B, SPG11, TAF11, RFFL, ENSG00000271631, FAUP4, RAP1A, LMBRD2, ENSG00000280734, ENSG00000119812, GIN1, ZRANB3, PHF19, HIP1, HSD17B6, LINC02608, WWC2, SNORD42B, EPS15,
LOC105375635, TNIP2, MAP7D1, HNRNPA1, VDR, FBXO24, DCLK2, ZBTB11-AS1, NKAP, AL034374.1, ACTMAP, MIR4439, ACKR3, RNU5D-1, C1orf21, RGPD8, MED10, C22orf15, RNU5E-1, WEE2-AS1, NUP214, MAP3K7CL, ABHD13, NUDT19P4, GOSR1,
AC098850.2, SLC25A16, ENSG00000267239, MCM3, SF3A3, RABEP1, AC008622.2, NQO1-AS1, CARNMT1, RNF150, ENSG00000167774, RPL7AP82, LINC01126, LINC01978, GAPDHP74, ZNF747-DT, MRPL12, RALGDS, DNAJC5, ENSG00000257718, ZNHIT3, MRPL47, ENSG00000253677, ABCB7, HOXA7,
SLC35B1, NAB2, KXD1, ENSG00000256377, FSIP1, IL6ST-DT, HSPG2, CAMK2A, GRB2, RGS9, TAOK3, AC008676.1, SPARC, MILIP, SFI1, CBR4, LINC01613, AP001172.2, ENSG00000250159, CDH13-AS2, SRGAP1, CEP135, IL21R, ENSG00000261242, GYS1,
GNPTAB, KATNB1, DIO2, ZNF845, PYGM, DOCK7, KLHL12, ENSG00000238344, PTPN2, ENSG00000215158, ENSG00000220139, RHOQ, PTPN18, FMNL3, YRDC, LNPK, 7SK, TOLLIP-DT, NPLOC4, ANGEL1, EFCAB6, TENM2, PRR5-ARHGAP8, ENSG00000215154, KANSL2,
ENPP5, NRP1, ENSG00000280155, ENSG00000254363, ARHGAP33, VPS37C, SLC25A20, PCGF5, TEX41, ELP2, ENSG00000240875, ENSG00000245552, AC013726.1, ALS2CL, ZNF767P, ALAD, ZFPM2, SNORD65C, AC068724.1, ENSG00000226853, VARS1, MIR3661, GLRX, STX5-DT, CHD7,
ROR1, ENSG00000279255, MFGE8, TERC, AL133520.1, LINC02356, PHRF1, AASS, CDC42BPG, ARHGEF26, CACNA2D4, ZNF524, SCO2, ENSG00000283511, HOXB6, ENSG00000259251, CENPT, UQCC3, LARP1, FAM86B3P, LMF2, AL035420.3, RNA5SP432, AL158071.4, SLC25A46,
ENSG00000272916, ATP8B1-AS1, ENSG00000248227, LYPD1, GNAI3, GTPBP8, ARHGAP24, TENT5C, SLC25A5, ENSG00000257767, TMC4, TINAGL1, BAG5, ENSG00000235944, RTCA, SPAG9, INIP, LOC101929718, ENSG00000237436, RNU7-1, ENSG00000265342, TMEM254, DCAF8-DT, FBXW8, Z97198.1,
ENSG00000223866, STC2, CHST12, POLR3A, SMARCC2, WDR11, CERT1, TLNRD1, ADH5, CDH24, ENSG00000272645, CHMP2A, ADAMTS14, ZNF589, AP001412.1, ENSG00000216621, DAP3, CFAP410, C9orf85, CFAP54, NIPSNAP1, ENSG00000283208, LFNG, SKA1, AC015795.1,
TARS3, MIR7845, MROH6, KIF3C, ARF3, SUPT16H, SDK2, DTNB, ELP5, MYNN, ZNF778-DT, DDX18, CA12, PECR, LOC124902280, SLC67A1, DNAJB2, LINC00639, SELENOI, GBF1, C10orf95-AS1, NIBAN2, WFDC3, ENSG00000274322, KDM7A,
ODAD4, MYL5, AL353801.3, ZNF658, PRRC2B, MIR6512, PTGR2, ERMP1, ZC3H3, PPM1A, C11orf71, RWDD4, TOR4A, HPS4, CEP43, GDI1, RING1, BAIAP2, SLC22A31, MS4A13, ENSG00000250264, COBLL1, ENSG00000249650, CFAP221, ZBTB22,
ZNF584, CYP19A1, TEKT3, CHD6, DIRC3, ENO2, NUAK2, DPM3, MEA1, CD151, TMTC1, AC103724.3, ENSG00000272734, AP3M2, OAS1, ZNF540, ZNF681, RIPK2, MPHOSPH9, SNRNP70, C14orf132, SLC30A6, PIGV, OSBPL8, PSEN1,
SPOUT1, METRNL, PLIN3, RUSC1-AS1, RAB1A, ALG14, ENSG00000227832, TOLLIP, SHLD3, ASIC1, ZNF611, ENSG00000280053, AL596094.1, CDC20-DT, ENSG00000259316, APH1B, RDH10-AS1, RPL37, MSL3P1, KCNIP1, PRDX6, ENSG00000268400, RPL37A-DT, ENSG00000279601, PEX19,
SRP9, UVRAG, PTCD1, HSD17B7, ENSG00000270024, FAM204A, NRBF2, DGUOK-AS1, LUZP1, PIK3C3, AKTIP, PRKD3-DT, ZNF37BP, SNORD118, SYCE3, AC013565.3, UBE3D, ENSG00000255443, ENSG00000254552, RIPOR2, JAKMIP1, HNRNPA3, CCDC169-SOHLH2, ENSG00000214347, AC018653.1,
PITHD1, SAP30BP, CBY1, MVB12A, R3HDM2, ENSG00000244560, PHTF2, LINC02742, ENSG00000263787, ARHGEF2-AS2, ZC3HC1, TEX10, GALNT15, POP1, MIDN, RBAK-RBAKDN, RNU2-37P, ENSG00000283563, AK1, TIAM1, ENSG00000163156, FNIP2, SLC7A5P1, AC125494.1, CCT2,
MDS2, AL137802.2, TBCK, DYNLL2-DT, DUS3L, ENSG00000276718, ENSG00000261431, ENSG00000275294, GK5, F13A1, PRORP, RNF25, KLHL27, DLL1, EPHB2, MIR4276, NRAD1, ENSG00000218586, THUMPD2, ECM1, COX14, ENSG00000262000, REEP1, RASL10B, ENSG00000240429,
RAD51C, TFB2M, DDX19A, GINM1, LINC00517, PLCG1, RORA, UFD1, ZNF620, TMSB10, RPS20P25, PGAM2, ENSG00000228201, ENSG00000279283, INCA1, SNPH, LENG8-AS1, SHF, LINC00506, PARP11, WDR7, ENSG00000174840, AC005912.2, MIR3926-2, MIR4482,
PRKAG2, LENG9, AC027682.3, RDH5, ZFP37, BRINP2, MYBL1, CWF19L2, MYH7, BLTP3A, DSN1, ABCA5, AC090589.2, FKRP, C7orf25, DNAJB14, NIFK-AS1, TXNRD1-AS1, LNCOC1, JMJD8, PKD1, PRRT2, PRKCD, AL050402.1, FNTA,
TNRC6A, RMP64, SLC47A2, ENSG00000255400, PPM1N, CRYAB, ENSG00000259348, ENSG00000273596, MIR1915HG, MIPEPP3, HARS2, JMJD7-PLA2G4B, CDC42EP2, ENSG00000272086, ELOB, CDK2AP1, TRIM55, SAR1B, SNHG25, HCCS-DT, FANCI, AREG, ALG8, ATP6V1B2, ZNF234,
MANBA, FGF14, NCKAP1, ENSG00000226604, BTBD19, SAMD4B, MSRB2, NPPA, ACACB, COPS8-DT, CFAP57, AC023137.1, ENSG00000278013, ZNF26, POLD2, TARBP2, NF1, ZNF561, AC120498.9, ENSG00000279699, KMT5B, MRPL15, SPATA3, PRP4K, PHTF1,
RNU6-8, AC025580.3, MIR3913-1, RNVU1-14, SELENOT, SMC1A, SEPTIN7, DDX31, EBP, MXRA7, RAD9B, CHUK, AC090826.2, ARSK, ADGRA3, ZNHIT1, ARPC2, MB, VAT1, EPB41L5, THEMIS2, ENSG00000253455, TOB1-AS1, ENSG00000266304, CNP,
ORC4, COL13A1, RPL34-DT, LPCAT2, UQCC2, ENSG00000250061, PRICKLE2, TPRG1L, ENSG00000259984, ACSL4, ENSG00000200895, ANAPC11, AMIGO3, CIRBP, ZNF425, ENSG00000279035, NGFR, ITPRIPL2, TPI1, CEP120, LINC02541, ENSG00000203321, RAB36, GATAD2B, EGR4,
AC004771.4, STRIP1, ENSG00000263096, EIF3G, CAPRIN1, ENSG00000248996, STYX, TRAJ10, PDGFC, CLTA, BCL9L, C1orf50, GSE1, MED14, RALY, DRAM1, ALKBH2, ANAPC4, ZBTB4, ENSG00000278866, MYLK, UPP1, WDR43, STX8, ZIC1,
AC084809.1, ENSG00000280211, AC106744.2, ENSG00000279029, PROCA1, PACS2, AC007637.1, KIFAP3, CAT, ZNF823, FBXW2, EIF4G2, CMC2, TRBV8-1, TPD52L2, AGPS-DT, PC, OR7E14P, ARGLU1, MTERF2, PNPLA7, ENSG00000197536, RPA1, FBXO4, ENSG00000260285,
MCM9, MIR4487, RAB11A, AKR1B15, FSAF1, MICU1, DDIAS, ARPC5, SRSF6, BLOC1S2, ZNF417, AC025300.1, RN7SL346P, NOX5, POLD4, KIAA1217, ARCN1, DDN, WDR53, ENSG00000231276, MTMR3, ZSCAN20, SCAF8, SSR4, TSPAN17,
CNOT2, COPS7A, SYT7, PARK7, RF02164, PALM2, ETNK2, CCDC174, TBC1D22A, ENSG00000224086, CHMP4B, RRP36, RAD23B, ZNF229, CDK5RAP3, PLAAT3, PATL1-DT, KDM1B, RPL17, ENSG00000239828, RICTOR, MAPKAPK5, TLR5, MRLN, DCUN1D4,
WRNIP1, ITIH3, SRSF8, RN7SL444P, AURKA, ITPR3, SOD3, REL, LINC01513, RPS18, EIF4A3, U91324.1, RNU6-1314P, GPLD1, ZNF211, TFPI, CRTAP, DMXL1, ENSG00000217801, ENSG00000239614, ENSG00000268744, SLC71A2, WNK1, CHMP5, ZBTB48,
SNAP29, TRAV36DV7, CREB3L2-AS1, LOC105372705, AZIN2, BLM, HPRT1, ATG2A, GABARAP, MAN1B1-DT, RN7SKP114, SCAANT1, MRPS27, YPEL2, USP11, TAF4, RAB3C, ENSG00000255104, RAB31, NR3C2, AP003119.1, ENSG00000249738, ENSG00000259319, EFCAB6-DT, TRMT61A,
ENSG00000258711, PIK3IP1, AC087588.2, HNRNPUL2, PADI4, SEC24C, MISO1, OAZ1, SPATA20, IL6R, LY6K, U2AF1, ZNF740, SBF2, COL14A1, TMEM184B, MYCL, CDKL5, RASGRP3, ZNF143, WTIP, BCRP8, AC009509.2, KRR1, ZFYVE1,
FXYD6, BSG, ENSG00000264070, ZFAND3-DT, RALGAPB, AC004803.1, PFAS, PITPNM2, PSMD12, GTPBP3, RO60, FMR1, TMEM39A, DDX60L, ENSG00000267166, GPR78, SNORD25, CCNT2, BACH2, BACC1, AC133106.1, RIMOC1, THUMPD3-AS1, ENSG00000112541, AC090559.2,
ERLIN2, MRPS35, ENSG00000255835, OAZ2, AL031848.2, AC090360.1, GSTM3, IKZF4, PEX11B, WBP4, LOC124902847, SPRY2, MNS1, CDC14A, NR4A2, CLASP1, AC026803.2, EFR3B, NFKBIA, SPATA2L, FYN, RN7SKP192, C9, RABGGTA, ZNF609,
RALGAPA1, COG3, KMT5C, INTS2, TCF12, TMEM167B-DT, OLMALINC, ENSG00000260870, P4HA1, MIR4531, UBQLN4, TRPV2, JAM3, MT2A, RAPGEF2, GCAT, APEH, ENSG00000277465, KBTBD8, NHP2, ANAPC13, ENSG00000120709, PLCXD1, ENSG00000227014, ENSG00000233275,
ZBTB42, SMUG1, ID2, PIK3CB, ZNF597, PELI2, RNF182, ARFGAP3, C1orf56, TMA7, AQP6, USP39, TMEM167B, KLLN, NT5E, ENSG00000227110, LINC03017, TMEM74, ENSG00000276089, AC007029.1, LINC02723, AC130343.2, DLX2-DT, AC011455.1, CRBN,
CIB2, U2SURP-AS1, AC027801.3, POLR3H, RGS22, MRPS34, DDHD2, COQ7-DT, PRECSIT, MMAB, DPH7, AC093484.2, GPAT4, AL592494.2, ENSG00000246889, TOE1, LL0XNC01-250H12.3, RNF8, CLN8-AS1, MAN1C1, MGLL, ZNF547, MIR3065, VPS33A, EFL1,
CDHR4, WDR62, JOSD2, TREX1, IGSF23, ZFP36L1, CUEDC2, VLDLR, CCDC40, CTSF, PEX16, RPL37A, FAF2, ENSG00000244301, DUSP18, GATD1, LRATD1, ADAM23, SLC35B2, WDR74, APP-DT, PIWIL2, CCDC163, FBXO21, LMOD1,
ENSG00000224786, LINC01569, STPG1, YEATS2, ENSG00000224459, ANG, PPP1R14B, ENSG00000226803, IMMT, BCL2L11, MORN1, LOC101928053, ZBTB35, ZNF619, NRN1L, AF127577.3, HSPA2-AS1, OSBPL9, ACADVL, FLCN, MIR324, ZNF550, IVNS1ABP, ZFP41, ENSG00000272853,
USP34-DT, RAB7B, ENSG00000232504, KPNB1-DT, LIFR, IL23A, GCNT1, STARD3NL, FAM219A, ENSG00000237831, ANKRA2, MBIP, GAB2, ARNT, ABHD12, ENSG00000233644, PLXNB3, MSH3, TUT1, MED28, ADAM22, NFATC1, PPARGC1A, SIGIRR, SENP5,
CAPN12, ENSG00000253720, AC084018.2, CASKIN2, MIR130AHG, ANGPTL1, PKD1-AS1, IL15, EXO1, PPIAP17, SSRP1, ENSG00000228015, SLC25A36, ZNF608, SOS2, EPHB6, GALT, RGP1, AC134682.1, LSM12, OTUD4, NDFIP2, LIG3, POFUT3, SAMD9,
ENSG00000247844, PPOX, ANAPC15, AL691403.2, ZNF223, B3GALT6, H2AX, AL137856.1, NRG4, PEX26, LOC101927588, DYNC1LI1, CA5B, STX12, BMP1, CCDC148, CIMAP1C, PDE6D, TTF1, ABCA1, SCFD1, STAG3L5P, EMC9, LOC100507053, XYLT2
